Nuclear signaling by ERBB4
Homo sapiens, Harmonizome dataset Reactome Pathways 2014

Link: http://www.reactome.org/PathwayBrowser/#/R-HSA-1251985
Set type: pathway

Genes (39):
WWOX NRG4 NRG3 PTPN11 APH1B ERBB4 JAK2 CXCL12 CSH1 CUL1 NCOR1 BTRC RBX1 EREG GHR HBEGF GFAP ADAM17 STAT5B YAP1 STAT5A PRLR PGR CSN2 APH1A
NCSTN SH2B1 BTC NRG1 ESR1 NRG2 PSEN2 SKP1 PRL PSENEN GH1 S100B GH2 TAB2
